Organism: Homo sapiens
Source: DISEASES (Jensen lab), experiments channel; confidence from 1 to 5

Genes annotated directly (2):
- ORC5 (origin recognition complex subunit 5): confidence 1, TIGA
- RELN (reelin): confidence 1, TIGA

Term: otosclerosis
An otitis interna characterized by isolated endochondral bone sclerosis of the labyrinthine capsule.
Identifier: DOID:12185
Synonyms: otoscleroses; otospongioses; otospongiosis; OTS
Parent terms: is a autosomal dominant disease; is a inner ear disease
